catenin complex
Danio rerio, Gene Ontology annotations

Complex of peripheral cytoplasmic proteins (alpha-, beta- and gamma-catenin) that interact with the cytoplasmic region of uvomorulin/E-cadherin to connect it to the actin cytoskeleton.

Identifier: GO:0016342
Parent terms: is a plasma membrane protein complex; part of extrinsic component of plasma membrane
Aspect: cellular component
Evidence codes: IBA biological aspect of ancestor; IDA direct assay; IEA electronic annotation

Genes annotated directly (8):
- cdh1 (cadherin 1, type 1, E-cadherin (epithelial)): part of, IDA PMID:10456847; IBA; IEA
- cdh15 (cadherin 15, type 1, M-cadherin (myotubule)): part of, IBA; IEA
- cdh2 (cadherin 2, type 1, N-cadherin (neuronal)): part of, IDA PMID:10456847; IBA; IEA
- cdh28 (cadherin 28): part of, IBA; IEA
- ctnna1 (catenin alpha 1): part of, IDA PMID:10456847; IBA
- ctnnb1 (catenin beta 1): part of, IDA PMID:10456847; IBA; IEA
- jupa (junction plakoglobin a): part of, IDA PMID:10456847; IBA; IEA
- jupb (junction plakoglobin b): part of, IBA; IEA

Genes annotated directly: part of, IBA (14):
cdh26.1 cdh12a cdh24a cdh12b cdh8 apc cdhr5b cdhr5a cdh5 cdh24b cdhr5-rs apc2 cdh7a ctnna2

Genes annotated directly: part of, IEA (6):
- cdh13 (cadherin 13, H-cadherin (heart))
- cdh30 (cadherin 30)
- cdh31 (cadherin 31)
- si:busm1-71b9.3 (si:busm1-71b9.3)
- si:dkey-30c15.12 (si:dkey-30c15.12)
- zmp:0000000625 (zmp:0000000625)
